Gene set: endocardial cushion development (GO:0003197)
Species: Danio rerio
Database: FishEnrichr library GO Biological Process GeneRIF Predicted zscore
Set type: genes predicted for the term from their co-expression with genes already linked to it

Genes (99):
- dusp6 (dual specificity phosphatase 6)
- erbb2 (erb-b2 receptor tyrosine kinase 2)
- quob (quattro b)
- plod1a (procollagen-lysine, 2-oxoglutarate 5-dioxygenase 1a)
- serpinh1b (serpin peptidase inhibitor, clade H (heat shock protein 47), member 1b)
- slit3 (slit homolog 3 (Drosophila))
- ajuba (ajuba LIM protein)
- piezo1 (piezo type mechanosensitive ion channel component 1 (Er blood group))
- fermt2 (FERM domain containing kindlin 2)
- ltbp3 (latent transforming growth factor beta binding protein 3)
- efemp2a (EGF-like fibulin extracellular matrix protein 2a)
- unc45b (unc-45 myosin chaperone B)
- col12a1b (collagen, type XII, alpha 1b)
- gata5 (GATA binding protein 5)
- hapln1a (hyaluronan and proteoglycan link protein 1a)
- zbtb16a (zinc finger and BTB domain containing 16a)
- inppl1a (inositol polyphosphate phosphatase like 1a)
- wls (Wnt ligand secretion mediator)
- kdm6ba (lysine demethylase 6Ba)
- col4a6 (collagen, type IV, alpha 6)
- dld (deltaD)
- tp63 (tumor protein p63)
- amotl2a (angiomotin like 2a)
- crabp2a (cellular retinoic acid binding protein 2, a)
- myh10 (myosin, heavy chain 10, non-muscle)
- creb3l2 (cAMP responsive element binding protein 3 like 2)
- pdgfrb (platelet-derived growth factor receptor, beta polypeptide)
- fras1 (Fraser extracellular matrix complex subunit 1)
- epha4a (eph receptor A4a)
- pard6gb (par-6 family cell polarity regulator gamma b)
- igf2bp1 (insulin like growth factor 2 mRNA binding protein 1)
- tbx2b (T-box transcription factor 2b)
- gas6 (growth arrest specific 6)
- col12a1a (collagen, type XII, alpha 1a)
- boc (BOC cell adhesion associated, oncogene regulated)
- col2a1b (collagen, type II, alpha 1b)
- ldb3a (LIM domain binding 3a)
- krt8 (keratin 8)
- fn1a (fibronectin 1a)
- lamb1a (laminin subunit beta 1a)
- jam3b (junctional adhesion molecule 3b)
- ccdc80 (coiled-coil domain containing 80)
- col18a1a (collagen type XVIII alpha 1 chain a)
- gli2a (GLI family zinc finger 2a)
- ephb4b (eph receptor B4b)
- col1a1b (collagen, type I, alpha 1b)
- notch1b (notch receptor 1b)
- smad1 (SMAD family member 1)
- cav1 (caveolin 1)
- tgfb3 (transforming growth factor, beta 3)
- mmp14b (matrix metallopeptidase 14b (membrane-inserted))
- vclb (vinculin b)
- mdka (midkine a)
- sdc4 (syndecan 4)
- itgb1a (integrin subunit beta 1a)
- fgfr2 (fibroblast growth factor receptor 2)
- meis1b (Meis homeobox 1 b)
- hmcn2 (hemicentin 2)
- pdgfra (platelet-derived growth factor receptor, alpha polypeptide)
- smyd1b (SET and MYND domain containing 1b)
- tpm4a (tropomyosin 4a)
- notch3 (notch receptor 3)
- col1a1a (collagen, type I, alpha 1a)
- sparc (secreted protein, acidic, cysteine-rich (osteonectin))
- mmp2 (matrix metallopeptidase 2)
- cdon (cell adhesion associated, oncogene regulated)
- cdh2 (cadherin 2, type 1, N-cadherin (neuronal))
- sox9a (SRY-box transcription factor 9a)
- zeb1b (zinc finger E-box binding homeobox 1b)
- cav3 (caveolin 3)
- adgra2 (adhesion G protein-coupled receptor A2)
- frem3 (Fras1 related extracellular matrix 3)
- foxc1a (forkhead box C1a)
- mmp15b (matrix metallopeptidase 15b)
- col4a5 (collagen type IV alpha 5 chain)
- mmp14a (matrix metallopeptidase 14a (membrane-inserted))
- foxc1b (forkhead box C1b)
- ism1 (isthmin 1)
- lbx2 (ladybird homeobox 2)
- gpc4 (glypican 4)
- hspg2 (heparan sulfate proteoglycan 2)
- alcama (activated leukocyte cell adhesion molecule a)
- rock2a (rho-associated, coiled-coil containing protein kinase 2a)
- fzd2 (frizzled class receptor 2)
- dla (deltaA)
- smo (smoothened, frizzled class receptor)
- myo1cb (myosin Ic, paralog b)
- net1 (neuroepithelial cell transforming 1)
- cemip2 (cell migration inducing hyaluronidase 2)
- frem1b (Fras1 related extracellular matrix 1b)
- yap1 (Yes1 associated transcriptional regulator)
- sulf1 (sulfatase 1)
- fzd7a (frizzled class receptor 7a)
- ackr3b (atypical chemokine receptor 3b)
- gli2b (GLI family zinc finger 2b)
- lum (lumican)
- wnt5b (wingless-type MMTV integration site family, member 5b)
- lrp5 (low density lipoprotein receptor-related protein 5)
- akt2 (AKT serine/threonine kinase 2)
